tropoelastin
Homo sapiens, Harmonizome dataset GeneRIF Biological Term Annotations

Set type: biological term
Association: gene-biological term associations from literature-supported statements describing functions of genes
Measurement: association by literature curation

Genes (17):
- ATP6V0A2 (ATPase H+ transporting V0 subunit a2)
- EBP (EBP cholestenol delta-isomerase)
- EFEMP2 (EGF-like fibulin extracellular matrix protein 2)
- EGF (epidermal growth factor)
- ELN (elastin)
- FBLN5 (fibulin 5)
- FBN1 (fibrillin 1)
- FBN2 (fibrillin 2)
- FKBP10 (FKBP prolyl isomerase 10)
- GLB1 (galactosidase beta 1)
- ITGAV (integrin subunit alpha V)
- ITGB3 (integrin subunit beta 3)
- LEMD3 (LEM domain containing 3)
- MFAP2 (microfibril associated protein 2)
- MMP12 (matrix metallopeptidase 12)
- TGFB1 (transforming growth factor beta 1)
- TGIF1 (TGFB induced factor homeobox 1)
